# peptide N-acetyltransferase activity (GO:0034212)

Organism: Homo sapiens
Source: miEAA, GO Annotations indirect mature

microRNAs (101):
hsa-let-7b-5p, hsa-let-7e-5p, hsa-miR-100-5p, hsa-miR-1238-5p, hsa-miR-1245a, hsa-miR-1251-5p, hsa-miR-1252-3p, hsa-miR-125b-5p, hsa-miR-1264, hsa-miR-129-5p, hsa-miR-1296-3p, hsa-miR-1297, hsa-miR-1301-3p, hsa-miR-1305, hsa-miR-130b-5p, hsa-miR-140-5p, hsa-miR-149-5p, hsa-miR-150-5p, hsa-miR-181b-5p, hsa-miR-181d-5p, hsa-miR-182-5p, hsa-miR-193b-3p, hsa-miR-194-5p, hsa-miR-200b-3p, hsa-miR-200c-3p,
hsa-miR-218-5p, hsa-miR-219a-1-3p, hsa-miR-23b-3p, hsa-miR-25-3p, hsa-miR-2681-5p, hsa-miR-26a-5p, hsa-miR-26b-5p, hsa-miR-302c-5p, hsa-miR-30a-3p, hsa-miR-30c-5p, hsa-miR-3143, hsa-miR-3173-3p, hsa-miR-3183, hsa-miR-324-3p, hsa-miR-325, hsa-miR-328-5p, hsa-miR-338-5p, hsa-miR-33a-3p, hsa-miR-374a-5p, hsa-miR-4264, hsa-miR-4268, hsa-miR-429, hsa-miR-4328, hsa-miR-4428, hsa-miR-4433b-3p,
hsa-miR-4447, hsa-miR-4465, hsa-miR-4472, hsa-miR-4481, hsa-miR-4517, hsa-miR-4635, hsa-miR-4641, hsa-miR-4684-5p, hsa-miR-4723-3p, hsa-miR-4745-5p, hsa-miR-4758-5p, hsa-miR-4765, hsa-miR-4797-3p, hsa-miR-498-5p, hsa-miR-517-5p, hsa-miR-5193, hsa-miR-543, hsa-miR-555, hsa-miR-5586-3p, hsa-miR-5680, hsa-miR-5681b, hsa-miR-571, hsa-miR-574-3p, hsa-miR-574-5p, hsa-miR-595,
hsa-miR-601, hsa-miR-615-3p, hsa-miR-628-3p, hsa-miR-6507-3p, hsa-miR-6512-5p, hsa-miR-660-3p, hsa-miR-6729-3p, hsa-miR-6755-5p, hsa-miR-6769b-3p, hsa-miR-6795-5p, hsa-miR-6818-5p, hsa-miR-6835-5p, hsa-miR-6841-5p, hsa-miR-6867-5p, hsa-miR-6885-3p, hsa-miR-6885-5p, hsa-miR-6887-5p, hsa-miR-6891-5p, hsa-miR-7109-5p, hsa-miR-769-5p, hsa-miR-802, hsa-miR-8079, hsa-miR-9-5p, hsa-miR-92a-3p, hsa-miR-935,
hsa-miR-942-5p
